# cellular response to parathyroid hormone stimulus

Organism: Gallus gallus
Source: Gene Ontology annotations
Aspect: biological process
Evidence codes: IDA direct assay; IEA electronic annotation

Any process that results in a change in state or activity of a cell (in terms of movement, secretion, enzyme production, gene expression, etc.) as a result of a parathyroid hormone stimulus.

Genes annotated directly (3):
- MEF2C (myocyte enhancer factor 2C): involved in, IEA
- SOST (sclerostin): involved in, IEA
- PCK1 (phosphoenolpyruvate carboxykinase 1): involved in, IDA PMID:2918403

Identifier: GO:0071374
Parent terms: is a cellular response to hormone stimulus; is a response to parathyroid hormone
